Disease: amphetamine abuse
Species: Mus musculus
Database: Alliance of Genome Resources disease annotations
Description: A substance abuse that involves the recurring use of amphetamines despite negative consequences.
Identifier: DOID:670
Synonyms: amphetamine-related disorder; amphetamine-related disorders; amphetamine use disorder
Parent terms: is a substance abuse
Evidence codes: IEA electronic annotation

Associated genes (38):
- Akt1 (Akt serine/threonine kinase 1): implicated via orthology, IEA based on AKT1 (Hsa)
- Bdnf (brain derived neurotrophic factor): marker via orthology, IEA based on Bdnf (Rno)
- Cartpt (CART prepropeptide): marker via orthology, IEA based on Cartpt (Rno)
- Cat (catalase): marker via orthology, IEA based on Cat (Rno)
- Cd4 (CD4 antigen): marker via orthology, IEA based on Cd4 (Rno)
- Cd8a (CD8 subunit alpha): marker via orthology, IEA based on Cd8a (Rno)
- Cfh (complement component factor h): marker via orthology, IEA based on CFH (Hsa), Cfh (Rno)
- Cfhr4 (complement factor H-related 4): marker via orthology, IEA based on CFH (Hsa), Cfh (Rno)
- Comt (catechol-O-methyltransferase): implicated via orthology, IEA based on COMT (Hsa)
- Creb1 (cAMP responsive element binding protein 1): marker via orthology, IEA based on Creb1 (Rno)
- Fos (Fos proto-oncogene, AP-1 transcription factor subunit): marker via orthology, IEA based on Fos (Rno)
- Fosb (Fos B proto-oncogene, AP-1 transcription factor subunit): marker via orthology, IEA based on Fosb (Rno)
- Gabbr1 (gamma-aminobutyric acid type B receptor subunit 1): implicated via orthology, IEA based on GABBR1 (Hsa)
- Gabrg2 (gamma-aminobutyric acid type A receptor, subunit gamma 2): implicated via orthology, IEA based on GABRG2 (Hsa)
- Gad1 (glutamate decarboxylase 1): implicated via orthology, IEA based on GAD1 (Hsa)
- Gad2 (glutamic acid decarboxylase 2): implicated via orthology, IEA based on GAD2 (Hsa)
- Gdnf (glial cell line derived neurotrophic factor): marker via orthology, IEA based on Gdnf (Rno)
- Gria1 (glutamate receptor, ionotropic, AMPA1 (alpha 1)): marker via orthology, IEA based on Gria1 (Rno)
- Gria2 (glutamate receptor, ionotropic, AMPA2 (alpha 2)): implicated via orthology, IEA based on Gria2 (Rno)
- Grm5 (glutamate receptor, metabotropic 5): implicated via orthology, IEA based on Grm5 (Rno)
- Hdac8 (histone deacetylase 8): marker via orthology, IEA based on Hdac8 (Rno)
- Il6 (interleukin 6): marker via orthology, IEA based on Il6 (Rno)
- Map3k15 (mitogen-activated protein kinase kinase kinase 15): implicated via orthology, IEA based on nsy-1 (Cel)
- Map3k5 (mitogen-activated protein kinase kinase kinase 5): implicated via orthology, IEA based on nsy-1 (Cel)
- Map3k6 (mitogen-activated protein kinase kinase kinase 6): implicated via orthology, IEA based on nsy-1 (Cel)
- Mb (myoglobin): marker via orthology, IEA based on MB (Hsa)
- Npy1r (neuropeptide Y receptor Y1): implicated via orthology, IEA based on NPY1R (Hsa)
- Ntrk2 (neurotrophic tyrosine kinase, receptor, type 2): marker via orthology, IEA based on Ntrk2 (Rno)
- Oxt (oxytocin): marker via orthology, IEA based on Oxt (Rno)
- Pdyn (prodynorphin): marker via orthology, IEA based on Pdyn (Rno) | implicated via orthology, IEA based on PDYN (Hsa)
- Prkaca (protein kinase, cAMP dependent, catalytic, alpha): marker via orthology, IEA based on Prkaca (Rno)
- Slc18a1 (solute carrier family 18 (vesicular monoamine), member 1): implicated via orthology, IEA based on cat-1 (Cel)
- Slc18a2 (solute carrier family 18 (vesicular monoamine), member 2): implicated via orthology, IEA based on cat-1 (Cel)
- Slc6a2 (solute carrier family 6 (neurotransmitter transporter, noradrenalin), member 2): implicated via orthology, IEA based on dat-1 (Cel)
- Slc6a3 (solute carrier family 6 (neurotransmitter transporter, dopamine), member 3): implicated via orthology, IEA based on dat-1 (Cel)
- Snca (synuclein, alpha): implicated via orthology, IEA based on Snca (Rno)
- Th (tyrosine hydroxylase): implicated via orthology, IEA based on cat-2 (Cel)
- Trpa1 (transient receptor potential cation channel, subfamily A, member 1): implicated via orthology, IEA based on Trpa1 (Rno)
